GO term: potassium channel regulator activity
Species: Xenopus tropicalis
Database: Gene Ontology annotations
Description: Binds to and modulates the activity of a potassium channel.
Identifier: GO:0015459
Synonyms: potassium channel gating activity
Parent terms: is a ion channel regulator activity
Child terms with annotated genes: potassium channel inhibitor activity (4); potassium channel activator activity (1)
Aspect: molecular function
Evidence codes: IBA biological aspect of ancestor; IEA electronic annotation

Genes annotated directly: enables, IEA; IBA (6):
kcng1, kcng3, kcng2, kcng4, kcns1, kcns2

Genes annotated directly: enables, IBA (23):
- akap9 (A-kinase anchoring protein 9)
- amigo1 (adhesion molecule with Ig-like domain 1)
- dpp10 (dipeptidyl-peptidase 10 (inactive))
- dpp6 (dipeptidyl-peptidase 6)
- kcnab1 (potassium channel, voltage gated subfamily A regulatory beta subunit 1)
- kcnab2 (potassium channel, voltage gated subfamily A regulatory beta subunit 2)
- kcnab3 (potassium channel, voltage gated subfamily A regulatory beta subunit 3)
- kcnb1 (potassium channel, voltage gated Shab related subfamily B, member 1)
- kcnb2 (potassium channel, voltage gated Shab related subfamily B, member 2)
- kcne1 (potassium channel, voltage gated subfamily E regulatory beta subunit 1)
- kcnf1 (potassium channel, voltage gated modifier subfamily F, member 1)
- kcnip1 (Kv channel interacting protein 1)
- kcnip2 (Kv channel interacting protein 2)
- kcnip3 (potassium voltage-gated channel interacting protein 3)
- kcnip4 (Kv channel interacting protein 4)
- kcnmb1 (potassium channel subfamily M regulatory beta subunit 1)
- kcnmb2 (potassium channel subfamily M regulatory beta subunit 2)
- kcnmb3 (potassium channel subfamily M regulatory beta subunit 3)
- kcnmb4 (potassium channel subfamily M regulatory beta subunit 4)
- kcns3 (potassium voltage-gated channel, modifier subfamily S, member 3)
- kcnv1 (potassium channel, voltage gated modifier subfamily V, member 1)
- kcnv2 (potassium channel, voltage gated modifier subfamily V, member 2)
- LOC100494007 (potassium voltage-gated channel subfamily V member 2)

Further genes annotated to more specific terms (5):
lrrc52 wnk1 wnk2 wnk3 wnk4
